Organism: Homo sapiens
Source: LncTarD

Positively regulated targets (1):
- SUSAJ1: Japanese encephalitis, sponge, cell proliferation(-); PMID 33509198

Regulator (lncRNA or gene): CCR1 (C-C motif chemokine receptor 1)
